GO term: corpus callosum development
Species: Sus scrofa
Database: Gene Ontology annotations
Description: The process whose specific outcome is the progression of the corpus callosum over time, from its formation to the mature structure. The corpus callosum is a thick bundle of nerve fibers comprising a commissural plate connecting the two cerebral hemispheres. It consists of contralateral axon projections that provide communication between the right and left cerebral hemispheres.
Identifier: GO:0022038
Parent terms: is a animal gross anatomical part developmental process; part of telencephalon development
Child terms with annotated genes: corpus callosum morphogenesis (3)
Aspect: biological process
Evidence codes: IEA electronic annotation

Genes annotated directly: involved in, IEA (4):
EPHB2, EPHB3, RTN4R, RTN4RL2

Further genes annotated to more specific terms (3):
C5H12orf57 PAFAH1B1 SZT2
